microRNA set: p75 NTR receptor-mediated signalling
Species: Homo sapiens
Database: miEAA, miRPathDB Reactome mature

microRNAs (17):
- hsa-miR-499a-5p
- hsa-miR-655-3p
- hsa-miR-200b-3p
- hsa-miR-525-3p
- hsa-miR-6716-5p
- hsa-miR-200c-3p
- hsa-miR-149-5p
- hsa-miR-4632-3p
- hsa-miR-146a-5p
- hsa-miR-653-5p
- hsa-miR-877-5p
- hsa-miR-221-3p
- hsa-miR-146b-5p
- hsa-miR-30e-3p
- hsa-miR-891a-5p
- hsa-miR-524-3p
- hsa-miR-30c-5p
